# Allodynia

Organism: Homo sapiens
Source: Harmonizome dataset DisGeNET Gene-Phenotype Associations
Set type: phenotype
Association: gene-phenotype associations curated from genetic association studies
Measurement: genetic association by data aggregation from genome-wide association and other genetic association studies

Pain due to a stimulus that does not normally provoke pain. (Human Phenotype Ontology, HP_0012533)

Genes (84):
CSK, ALOX12, PRKCZ, GRIN2B, GAL, IL1RN, MMP3, TAC1, HOXD1, MAPK8, COMT, IL6, PRKCE, NGF, PDYN, IL1A, HTR2A, MAPK3, KNG1, TRPV1, CARTPT, SYN2, GRIN1, FOS, RAF1,
BDKRB2, AVP, DRD3, IL10, MFN2, PROK2, THBD, MC1R, TNFRSF11B, GDNF, TACR1, PTGS2, CALCA, CCKBR, IGF1, SLC12A5, CACNA1H, MPZ, AGER, HMGB1, PNOC, PTGER1, ITGA2, SCN11A, PTHLH,
CRHR1, CCL2, SPARC, TRPV4, VIP, P2RX3, AGT, MAPK7, INSR, CAMK2A, PRKCG, TRPA1, CNR1, MAPK9, IL1B, CACNA2D1, ADM, CXCL8, EDN1, BDKRB1, NOS2, MAPK1, PROKR1, PTGS1, GFAP,
AIF1, CNR2, OPRM1, NOS1, SCN10A, P2RX2, ALOX5, TNF, NTF3

Link: https://www.disgenet.org/browser/0/1/0/C0458247
